centrosome
Arabidopsis thaliana, Gene Ontology annotations

A structure comprised of a core structure (in most organisms, a pair of centrioles) and peripheral material from which a microtubule-based structure, such as a spindle apparatus, is organized. Centrosomes occur close to the nucleus during interphase in many eukaryotic cells, though in animal cells it changes continually during the cell-division cycle.

Identifier: GO:0005813
Parent terms: is a microtubule organizing center
Aspect: cellular component
Evidence codes: IBA biological aspect of ancestor

Genes annotated directly (1):
- AT3G57910 (D111/G-patch domain-containing protein): is active in, IBA
